# PIP2(18:1(11Z)/20:4(8Z,11Z,14Z,17Z))

Organism: Homo sapiens
Source: Harmonizome dataset HMDB Metabolites of Enzymes
Set type: metabolite
Association: protein-metabolite associations by manual literature curation
Measurement: association by literature curation

Genes (80):
PLCXD3, PLCZ1, ATP8B2, PIGB, PIGC, PIGW, CAVIN2, PTDSS2, PLCH2, PIK3CA, PIGU, PITPNM2, PIP4P1, PLSCR2, PLCXD2, PREX1, PIGM, PLCH1, PITPNA, PIK3CD, ATP10A, PLCG2, ATP8B3, PLCB4, ATP10D,
PIGQ, ATP11C, ASAP1, ATP11A, PLSCR1, PIGL, PLCD4, PIGO, PIK3CB, INPPL1, PLSCR4, PLCB3, PIP4P2, ATP8A2, PLCD3, PITPNM3, ATP11B, PITPNC1, ATP9A, PITPNM1, TPTE2, PIGT, PTDSS1, PIK3CG, PITPNB,
PTEN, PIGS, PIGG, ACAP1, PLCE1, PIGA, PLCB1, PLCXD1, PLA1A, PLSCR3, PIGX, ATP8B4, PLCG1, PLSCR5, INPP5D, PLEKHA8, PLCB2, PIGH, PLCD1, ATP8B1, ATP8A1, PIGF, ATP10B, PIGV, PIGY,
PIGN, PIK3C3, PIGZ, PISD, PLTP

Link: http://www.hmdb.ca/metabolites/HMDB10084
